Proteolysis proteasome: E3: RING finger
Caenorhabditis elegans, WormCat

Genes (68):
atln-1, atln-2, B0281.3, C01G6.4, C02B8.6, C09E7.5, C17H11.6, C18B12.4, C26B9.6, C36B1.9, C45G7.4, C55A6.1, C56A3.4, dct-13, exc-14, F16A11.1, F42C5.4, F43G6.8, F47G9.4, F54B11.5, F56D2.2, F57C12.2, grif-1, H10E21.5, lin-41,
marc-2, marc-4, mgrn-1, nhl-3, par-2, plr-1, pzls-1, rbx-1, rbx-2, rle-1, rnf-1, rnf-113, rnf-121, rnf-126, rnf-145, rnf-5, rnp-1, spat-3, T02C1.1, T02C1.2, T20F5.6, tam-1, toe-4, trim-21, unk-1,
Y105E8A.14, Y38F1A.2, Y39B6A.25, Y45F10B.8, Y45G12B.2, Y49F6B.9, Y53G8AR.5, Y54G2A.40, Y60A9.3, Y6D1A.2, Y71F9AL.10, ZC13.1, zhp-1, zhp-2, zhp-4, ZK1240.6, ZK993.2, ZK993.5
